Gene set: Splenic Marginal Zone B-Cell Lymphoma
Species: Homo sapiens
Database: Harmonizome dataset DisGeNET Gene-Disease Associations
Link: https://www.disgenet.org/browser/0/1/0/C0349632
Set type: disease
Association: gene-disease associations curated from genetic association studies
Measurement: genetic association by data aggregation from genome-wide association and other genetic association studies

Genes (78):
SLC35B2, FCER2, B3GAT1, TGFB1, PLAT, CD80, SLC22A2, TLR9, POLE3, KMT2D, NCAM1, ARID1A, SYK, PIK3CD, IFNA13, ERCC3, RB1, BTK, TCL1B, CD38, IGH, TNFAIP3, MAPK1, CDK6, CCND2,
BCL2, MS4A1, LTB, SMUG1, LOC102724971, BHLHE40, ZNF608, IKBKB, PAX5, MYD88, CYP4V2, LOC102723407, SMYD1, KMT2B, CENPX, SERPING1, KLF2, IFNA1, SOX11, PDE10A, SGSM3, NOTCH2, TLR7, POU2F2, FOXP1,
MALT1, BRAF, IL2RA, BIRC3, CXCR3, RUMY1, RUMY2, NOTCH1, TCL1A, NFKB2, EPHB2, SLC7A4, TRAF3, TP53, FUT4, CD22, AMOTL1, MIB1, ISG20, TNFRSF8, BCL6, TERT, IRF5, PTPRC, KRT20,
CCND1, CREBBP, MME
